Compound: Iadademstat
Species: Homo sapiens
Database: Probes & Drugs

Targets (4):
- KDM1A (lysine demethylase 1A): biochemical pActivity 7.75; cellular pActivity 7.6
- RCOR1 (REST corepressor 1): biochemical pActivity 8.8
- KDM1B (lysine demethylase 1B): biochemical pActivity 4.62
- MAOA (monoamine oxidase A): biochemical pActivity 4.35
